Set: impaired granulosa cell differentiation
Species: Mus musculus (genes given as human orthologs)
Database: Harmonizome dataset MPO Gene-Phenotype Associations
Description: atypical production of or inability to produce the supporting cells for the developing female gamete in the ovary of mammals; granulosa cells form a single layer around the mammalian oocyte in the primordial ovarian follicle and advance to form a multilayered cumulus oophorus surrounding the ovum in the Graafian follicle (Mammalian Phenotype Ontology, MP_0003357)
Link: http://www.informatics.jax.org/searches/Phat.cgi?id=MP:0003357
Set type: phenotype
Association: gene-phenotype associations from phenotyping studies of knockout mice
Measurement: association by various assays depending on phenotype

Genes (10):
CCDC169-SOHLH2, CEBPB, CSF1, ESR1, ESR2, NTRK2, PTGS2, PTX3, ZP2, ZP3
